# idiopathic interstitial pneumonia

Organism: Caenorhabditis elegans
Source: Alliance of Genome Resources disease annotations
Evidence codes: IEA electronic annotation

A pneumonia located in the lung parenchyma of unknown cause.

Associated genes (2):
- C32B5.7 (Peptidase C1A papain C-terminal domain-containing protein): marker via orthology, IEA based on CTSS (Hsa)
- let-363 (Target of rapamycin homolog): implicated via orthology, IEA based on MTOR (Hsa)

Identifier: DOID:2797
Synonyms: diffuse idiopathic pulmonary fibrosis; idiopathic fibrosing alveolitis; idiopathic interstitial pneumonias
Parent terms: is a interstitial lung disease; is a pneumonia
